Organism: Homo sapiens
Source: DoRothEA
Confidence scale: A (highest, curated) to E (lowest, predicted from motifs or co-expression)

Confidence A, positive mode of regulation (13):
AURKA, CDC6, CDKN1A, CDKN2A, E2F1, MAP3K5, MCM5, MCM6, MCM7, MYCN, PLK1, TP53BP2, TP73

Transcription factor: E2F3 (E2F transcription factor 3)
